mir-329
Rattus norvegicus, miEAA, miRBase Family precursor

microRNAs (3):
rno-mir-329, rno-mir-495, rno-mir-543
